Organism: Mus musculus
Source: MSigDB 2026.2.Mm, Mammalian Phenotype Ontology

Members (77):
Ace2 Agbl4 Agbl5 Bpifa1 Cabin1 Ccr1 Ccr2 Cgas Cimap2 Cxcr4 Ddx60 Dhx58 Diaph1 Dpp4 Ebi3 Egfr Flt3 Foxn1 Gsdmd Gt(ROSA)26Sor Hcfc2 Ifit1 Ifit2 Ifitm3 Ifnar1
Ifng Ifngr1 Il15 Il34 Il36g Irf7 Kcnj8 Lrrc55os Lrrc8e Lst1 Mavs Mmp9 Msr1 Muc4 Myd88 Ncr1 Neurl3 Nlrp6 Nlrp9b Plat Prf1 Ptgdr Rdur Rigi Rnf115
Rnf144a Sarm1 Selenok Serpine1 Sertad3 Sfn Slfn2 Snrnp40 Socs4 Stat1 Stat2 Sting1 Ticam1 Tlr3 Tlr4 Tlr9 Trim14 Trim35 Trim41 Trim65 Tyk2 Ubl7 Usp20 Xaf1 Zcchc3
Zdhhc1 Zup1

Set: MP_INCREASED_SUSCEPTIBILITY_TO_VIRAL_INFECTION_INDUCED_MORBIDITY_MORTALITY
increased likelihood that an organism will display the expected moribund state caused by a viral invasion or from components of or toxins produced by a virus
Exact source: MP:0009791
